methylmalonic acidemia
Homo sapiens, Harmonizome dataset DISEASES Text-mining Gene-Disease Association Evidence Scores

An organic acidemia that involves an accumulation of methylmalonic acid in the blood. (Human Disease Ontology, DOID_14749)

Set type: disease
Association: gene-disease associations from automated text-mining of biomedical literature
Measurement: association by text-mining

Genes (72):
- MMUT (methylmalonyl-CoA mutase)
- MMD (monocyte to macrophage differentiation associated)
- MMACHC (metabolism of cobalamin associated C)
- MMAA (metabolism of cobalamin associated A)
- MMAB (metabolism of cobalamin associated B)
- MMADHC (metabolism of cobalamin associated D)
- MCEE (methylmalonyl-CoA epimerase)
- SUCLA2 (succinate-CoA ligase ADP-forming subunit beta)
- MTR (5-methyltetrahydrofolate-homocysteine methyltransferase)
- CBL (Cbl proto-oncogene)
- SUCLG1 (succinate-CoA ligase GDP/ADP-forming subunit alpha)
- ACSF3 (acyl-CoA synthetase family member 3)
- HMGCL (3-hydroxy-3-methylglutaryl-CoA lyase)
- CLEC3A (C-type lectin domain family 3 member A)
- CLEC2B (C-type lectin domain family 2 member B)
- CLEC10A (C-type lectin domain containing 10A)
- TCN2 (transcobalamin 2)
- ALDH6A1 (aldehyde dehydrogenase 6 family member A1)
- CD320 (CD320 molecule)
- ABCD4 (ATP binding cassette subfamily D member 4)
- KCTD10 (potassium channel tetramerization domain containing 10)
- OTC (ornithine transcarbamylase)
- PC (pyruvate carboxylase)
- UPB1 (beta-ureidopropionase 1)
- MVK (mevalonate kinase)
- PCCB (propionyl-CoA carboxylase subunit beta)
- MLYCD (malonyl-CoA decarboxylase)
- UBE3B (ubiquitin protein ligase E3B)
- CBLIF (cobalamin binding intrinsic factor)
- MTRR (5-methyltetrahydrofolate-homocysteine methyltransferase reductase)
- MTHFR (methylenetetrahydrofolate reductase)
- DCAF17 (DDB1 and CUL4 associated factor 17)
- TMEM70 (transmembrane protein 70)
- TIMM8A (translocase of inner mitochondrial membrane 8A)
- HCFC1 (host cell factor C1)
- PCCA (propionyl-CoA carboxylase subunit alpha)
- SRSF5 (serine and arginine rich splicing factor 5)
- NAGS (N-acetylglutamate synthase)
- DPYS (dihydropyrimidinase)
- SPR (sepiapterin reductase)
- ACACB (acetyl-CoA carboxylase beta)
- KLHL2 (kelch like family member 2)
- ACLY (ATP citrate lyase)
- ACP2 (acid phosphatase 2, lysosomal)
- CSPG5 (chondroitin sulfate proteoglycan 5)
- BLVRB (biliverdin reductase B)
- CRAT (carnitine O-acetyltransferase)
- SAMHD1 (SAM and HD domain containing deoxynucleoside triphosphate triphosphohydrolase 1)
- ARSH (arylsulfatase family member H)
- ACADVL (acyl-CoA dehydrogenase very long chain)
- NADK (NAD kinase)
- ACADS (acyl-CoA dehydrogenase short chain)
- SLC22A8 (solute carrier family 22 member 8)
- ASL (argininosuccinate lyase)
- TCN1 (transcobalamin 1)
- GZMM (granzyme M)
- SLCO1B3 (solute carrier organic anion transporter family member 1B3)
- AKAP13 (A-kinase anchoring protein 13)
- FADS1 (fatty acid desaturase 1)
- ASPN (asporin)
- SETD2 (SET domain containing 2, histone lysine methyltransferase)
- FES (FES proto-oncogene, tyrosine kinase)
- CUBN (cubilin)
- SUCLG2 (succinate-CoA ligase GDP-forming subunit beta)
- HADH (hydroxyacyl-CoA dehydrogenase)
- NEFM (neurofilament medium chain)
- DACH1 (dachshund family transcription factor 1)
- PEPD (peptidase D)
- LIPC (lipase C, hepatic type)
- FABP3 (fatty acid binding protein 3)
- CD46 (CD46 molecule)
- ADAMTS13 (ADAM metallopeptidase with thrombospondin type 1 motif 13)
